Organism: Sus scrofa
Source: Gene Ontology annotations
Aspect: molecular function
Evidence codes: IEA electronic annotation; ISS sequence or structural similarity

Genes annotated directly (1):
- PCK1 (phosphoenolpyruvate carboxykinase 1): enables, ISS; IEA

GO term: protein serine kinase activity (using GTP as donor)
Catalysis of the reactions: GTP + L-seryl-[protein] = GDP + H+ + O-phospho-L-seryl-[protein].
Identifier: GO:0106264
Parent terms: is a protein kinase activity
